Dravet syndrome
Mus musculus, Rat Genome Database disease ontology annotations

A developmental and epileptic encephalopathy characterized by onset of seizures that are usually refractory to treatment in the first year of life after normal early development and impaired psychomoter development starting around the second year of life that has material basis in heterozygous mutation in the SCN1A gene on chromosome 2q24.

Identifier: DOID:0080422
Synonyms: DEE6; DEE6A; developmental and epileptic encephalopathy 6; developmental and epileptic encephalopathy 6A; Dravet syndromes; early infantile epileptic encephalopathy 6
Parent terms: is a infancy electroclinical syndrome; is a early infantile epileptic encephalopathy; is a autosomal dominant disease; is a developmental and epileptic encephalopathy; is a Myoclonic Epilepsies
Evidence codes: IAGP association of genotype and phenotype; ISO sequence orthology

Genes annotated directly (6):
- Med27 (mediator complex subunit 27): ISO from ClinVar PMID:25741868
- Nprl3 (nitrogen permease regulator-like 3): ISO from ClinVar PMID:25741868
- Scn1a (sodium channel, voltage-gated, type I, alpha): IAGP from MouseDO; ISO from OMIM; ISO from ClinVar PMID:10486327; 1 more
- Scn2a (sodium channel, voltage-gated, type II, alpha): ISO from ClinVar
- Scn9a (sodium channel, voltage-gated, type IX, alpha): ISO from ClinVar PMID:19763161
- Snx27 (sorting nexin family member 27): ISO from ClinVar PMID:16199547; ISO from ClinVar PMID:17576681
